# cytidylate cyclase activity (GO:0047805)

Organism: Mus musculus
Source: miEAA, GO Annotations indirect mature

microRNAs (2):
mmu-miR-425-5p, mmu-miR-9-5p
